ZNF148 (zinc finger protein 148)
Homo sapiens, ChEA3 tissue library, skin

Content: genes co-expressed with the factor in samples of this tissue

Co-expressed genes (300):
TMEM106B, CTDSPL2, PJA2, FRS2, REST, ARID4B, LMBRD2, ZMYM6, APPBP2, MAP3K2, MOB1B, CUL5, ZC3H11A, DNAJB14, ZFP14, NCOA3, PRKAA1, SHOC2, ANGEL2, NHLRC2, TMEM168, TMX3, EVI5, XRN1, UBE3A,
KMT2E, OSBPL8, CARF, SEPSECS, ATP7A, INO80D, GNG12, SMAD5, HIPK3, CFAP97, FGFR1OP2, RSBN1L, ATP6V1A, HOOK3, ATAD2B, DPP8, FAM204A, ZC3H6, TMTC3, ABI1, DPY19L4, VPS36, NHLRC3, PEX13, MED13,
HACE1, TRPM7, FBXW7, EPS15, FAM135A, SLC35F5, FBXL4, PCMTD1, NAB1, LPP, VCPIP1, RASA2, HYCC2, ZBTB6, ARHGAP12, IPMK, TBL1XR1, OXR1, ZNF451, AFTPH, TCF4, TULP4, CENPC, ZNF548, PPP1R2,
APPL1, RAB21, PGGT1B, FER, SMIM14, FOXN2, SSR1, TMX1, TMEM65, MTHFD2L, STK3, CD164, DMAC2L, MAP3K1, MBNL2, PCMTD2, SLC35A3, MARCHF1, ZDHHC17, CAPZA2, SLC16A7, CARNMT1, SMARCAD1, LNPK, CDC42SE2,
FAM76B, BCAP29, LRIG2, PLEKHA2, RO60, NFIA, THAP5, YIPF6, ZNF644, MAP4K5, GAPVD1, MED23, TRAPPC6B, RCOR3, KLHL8, NDUFA5, PAQR3, KRR1, NADK2, SP3, UBR3, TASOR, ALG13, SEPTIN7, STXBP3,
ARL5A, ETFBKMT, PPP1R12A, L3MBTL4, EFR3A, RC3H1, PCGF5, SRGAP2C, HEATR5B, SMIM8, USP15, RASAL2, EIF4E, CRLF3, SLC44A1, ZC2HC1A, GAN, PLEKHA1, BACH1, PUM2, GABPB2, BRWD1, CDC37L1, UBE2W, MDFIC,
CILK1, FRA10AC1, ALG10B, PHC3, RWDD4, NR1D2, SLC25A30, C2orf69, STAM2, PHF20L1, GTPBP10, IKZF5, CA13, LYRM7, SPOPL, FAM153A, CMPK1, CLINT1, MIER3, ZDHHC21, EGLN1, CLCN3, RIOX2, ZBTB33, ABCD3,
ACAP2, ANKRD46, CLDND1, RUFY2, ZNF224, MKLN1, FBXO3, ANKRD13C, SPAG16, CMTM6, N4BP2L1, SMARCA2, PLEKHA3, RICTOR, C5orf15, ZFX, SLC60A2, THUMPD1, LEPR, PREPL, YTHDC2, RSBN1, ATL3, VAPA, VPS50,
GLCCI1, TMEM64, RETREG1, CCSER2, SHPRH, SENP7, N4BP2L2, POLI, RAB18, CNOT6L, BAZ2B, ZNF677, UBR1, CMTR2, BRWD3, RAB14, KATNBL1, CREBRF, CNOT7, SEC23A, HNRNPH1, CLPX, NGLY1, RNF217, ARHGAP5,
SREK1IP1, ZC3H8, ACBD3, ZFAND6, ACBD5, UGCG, PUS7L, NEBL, CPEB2, ZNF654, SMAD4, SELENOT, CDK17, PSMD5, PRKAR1A, STYX, SCN7A, RAB1A, KCTD18, PRRC1, HIPK1, ZBTB43, CEP44, FAM153B, BCL11A,
CARD8, YAF2, PIBF1, PIK3CA, ACTR3, SLC25A40, ATF2, NUDT4, SCAMP1, EXOC1, TSNAX, WDR20, PPM1A, PM20D2, PI4K2B, ZRANB2, UFL1, TAF1, BRAF, CPLANE1, IER3IP1, RNF149, KIF13A, RMND5A, GNAI3,
HECA, TECRL, AGO3, TIFA, NFIB, RP11-504P24.3, ANKRD28, ZNF292, RPL23, FEM1B, ELF2, PDCD4, SNIP1, USP6NL, PPP4R3A, SIAH1, ZBTB41, RUNDC3B, ERBIN, SLMAP, ARAP2, LIN7C, TRA2A, ZMAT1, POLR2M
